Organism: Homo sapiens
Source: DSigDB
Evidence: approved drug, PubChem bioassay activity

Targets (5):
- ADRB1 (adrenoceptor beta 1): IC50 0.0069 uM
- ADRB2 (adrenoceptor beta 2): IC50 0.000793 uM
- ADRB3 (adrenoceptor beta 3): IC50 0.34 uM
- SIGMAR1 (sigma receptor chaperone 1): IC50 0.773 uM
- SLC6A4 (solute carrier family 6 member 4): IC50 4.898 uM

Compound: LEVOBUNOLOL
